Relations of Homo sapiens TXNDC17 in curated interaction databases, through Pathway Commons

TXNDC17 interacts with ACE2 (BioGRID) [PMID 36057605]; ACO1 (BioGRID) [PMID 26344197]; ATP6V1A (BioGRID) [PMID 22939629]; ATP6V1C1 (BioGRID) [PMID 22939629]; AVP (BioGRID/HPRD) [PMID 14607844]; BRD4 (BioGRID) [PMID 32416067]; CFL1 (BioGRID) [PMID 14607843]; CLIC2 (BioGRID) [PMID 33961781]; COA7 (BioGRID) [PMID 22939629]; DYNLL1 (BioGRID/HPRD) [PMID 14607843]; EPB41 (IntAct) [PMID 17353931]; ESR1 (BioGRID) [PMID 23403292]; EXOSC8 (IntAct/BioGRID) [PMID 25416956, 32296183]; FOXA1 (BioGRID) [PMID 27926873]; HIBADH (BioGRID) [PMID 35831314]; HLA-B (IntAct) [PMID 17353931]; INCA1 (IntAct/BioGRID) [PMID 32296183]; INS (BioGRID/HPRD) [PMID 14607844]; LMNA (BioGRID) [PMID 35271311]; LOXL2 (BioGRID) [PMID 31409639]; LRRK2 (IntAct/BioGRID) [PMID 31046837]; NLRP5 (BioGRID) [PMID 26344197]; NUP35 (BioGRID) [PMID 32344865]; OXT (BioGRID/HPRD) [PMID 14607844]; PIH1D1 (BioGRID) [PMID 28515276].
TXNDC17 interacts with PLAUR (BioGRID) [PMID 22939629]; PRKN (BioGRID) [PMID 35987950]; PRNP (IntAct/BioGRID) [PMID 29791485]; REXO2 (BioGRID) [PMID 26344197]; RUFY1 (IntAct/BioGRID) [PMID 25416956]; SCAF4 (BioGRID) [PMID 22939629]; SNX33 (BioGRID) [PMID 33961781]; SORBS3 (BioGRID) [PMID 22939629]; TINF2 (IntAct/BioGRID) [PMID 21044950]; TNIP2 (BioGRID) [PMID 27609421]; TRIM67 (BioGRID) [PMID 36215168]; TRNT1 (BioGRID) [PMID 22939629]; TXNL1 (BioGRID) [PMID 22939629]; TXNRD1 (BioGRID/HPRD) [PMID 14607844, 22939629]; TYMS (BioGRID) [PMID 22939629]; UBA3 (BioGRID) [PMID 22939629]; UBE2H (BioGRID) [PMID 22939629]; UBE2K (BioGRID) [PMID 22939629]; UBE2N (BioGRID) [PMID 22939629]; UQCRFS1 (BioGRID) [PMID 26344197]; USP3 (BioGRID) [PMID 22939629]; USP5 (BioGRID) [PMID 22939629]; VHL (IntAct) [PMID 17353931]; WDR1 (BioGRID) [PMID 22939629]; WDR45B (BioGRID) [PMID 22939629].
TXNDC17 interacts with ZRANB1 (BioGRID) [PMID 35944360].